FOXL2 (forkhead box L2)
Homo sapiens, ChEA3 tissue library, retina

Content: genes co-expressed with the factor in samples of this tissue

Co-expressed genes (300):
HRCT1 FOXE1 KCNN4 TEKTIP1 MSLN TNFSF9 PRR5L CARD10 WNT10B RHOG KRT8P47 CIMAP1B ZBTB45P2 DUSP9 NPY4R CPS1 OSBPL5 HNRNPA1P33 PSCA PKP3 GPATCH4 MSLNL MCRIP2P1 MAGEB2 ALPG
HOXA11 RAP2CP1 RP11-80H5.5 C11orf86 RP11-736N17.9 HOXA13 MISP CT83 ALPI ALPP MYPN PAGE1 AKAP8P1 RP11-470B22.1 MAGEA3 S100P HOXC11 CTC-295J13.3 RPS24P17 RRM1 RP1-85D24.1 HOXA10-HOXA9 PRSS21 MRPS35P3 TFRC
RP11-460N20.3 BST2 RASL11A MFSD12 RP11-599B13.9 TMEM238 PCSK9 FOXN1 HOXA10 RP3-406C18.1 SAC3D1 ART1 LRFN4 SLC12A3 NPY4R2 RP11-471M2.4 TLX3 HOXC13 POU2AF2 HOXC10 MAGEB6 SPINK6 LY6K EIF1P4 MAGEA6
PNKDP1 MAGEA9 RP11-762N20.1 IGHV1OR15-4 RP11-361C13.1 GJD3 PRR23A AC006130.4 CD70 H2AC19 CCN5 CDYL2 LGALS9B AC087762.1 GDA SNX18P2 SAPCD2P3 CD24P2 SNRPCP5 AC129492.1 AC092570.1 CHAF1A HHEX RPL18P13 RP11-748H22.1
SLC43A3 CDKN2C ZFHX3 SLC25A24P1 H3C15 H3C14 KCNK15 H3C13 PTGES AJM1 NXPE2 HMG20B RP11-313M3.1 TPT1P12 RP11-144G6.13 MYC C19orf33 ABCC2 SSU72P6 EVPLL ASS1P1 ASF1B MTND3P1 PRAC2 FEN1
RP1-169K13.3 HPDL LENG9 FOXA1 DYNC2I2 NKX2-3 LRRC45 PRPS2 SAMD9 RNF182 RP11-573D15.1 PITX1 MYZAP PZP HSD17B1P1 OXCT1 COL7A1 CTD-2139B15.1 RP11-775A1.2 AC016577.1 EPPK1 RP1-142F18.2 RP11-259G18.1 AGFG2 CTB-159G17.4
AP1M2 ABCF1 RP11-810P12.1 PTMAP4 ATP5MC1P6 PACSIN3 RNY4P13 DNMT3L MCAT PRR25 PPAN CFD AC009133.22 HOXA6 PDCD6 EPGN LMO7 S100A4 ENPP7 RP11-29H23.5 H4C9 TM4SF1 RHOV RP1-4G17.5 RP11-145E5.5
SSTR1 CDC6 STX10 STUM RP11-666O2.4 PDE1A IGFL1P1 MRM3 PRDM12 NNMT ATAD3A CH17-38B12.4 MRPL36 MCM2 CFAP119 CBR1 GLP2R AVPI1 ALDH18A1 RP11-350O14.18 CALHM3 SSU72L4 ECEL1P1 TSR1 PROB1
DNPH1 COLGALT1 CLDN7 H3C10 IMPA2 MAGEB17 RP11-712L6.8 PLEKHF1 UBA52P6 ANXA2R AL022578.1 P2RX5 ARTN H3P26 RP11-603B24.2 HSPB9 RASSF1 SLX9 H3C4 FGL1 RP11-589M2.1 CDSN TLR6 CTD-3222D19.2 GJB3
HMGN1P16 PHKG1P2 AL022344.2 POP1 WNT5A SLC7A5P2 TOB2P1 ZG16B ESYT2 SPC24 RP11-448K10.1 OR2S2 PDF CCND3 RP13-766D20.1 TESC FZD10 RP11-354B3.1 GLTPD2 IER5L TBXA2R MID1IP1 AL358852.1 H2AC12 CSRP1
H4C14 CHAD GMDS ANXA8 PPM1G SACK1A PRPS1 JUP UCK2 PASD1 HOXC5 GEMIN4 CAVIN1 REXO4 H4C11 IFRD2 PLAAT2 RNF223 EN2 GATA2 CAPG S100A16 MRM1 ECEL1P3 DUSP5P1
CH507-9B2.2 CTD-2583A14.10 HOXB6 PRTN3 CIMAP1C PON2 PMPCA GAL H2BC19P PTGES3L-AARSD1 OR51R1P ID1 RARG PROC RPS2P25 FBXL22 EXOSC5 NHP2 RPUSD2 TPRA1 GLIS1 BRIX1 ETHE1 H3C9P RP4-756H11.4
